Organism: Homo sapiens
Source: Enrichr library PFOCR Pathways 2023
Set type: genes read from a pathway figure of a published paper
Resource: https://pfocr.wikipathways.org/

Genes (18):
ADAMTS5, ALPL, BMP2, BMP4, BMP6, BMP7, GDF5, IL6, MMP13, MMP3, PRG4, RUNX2, SMAD1, SMAD2, SMAD3, SMAD5, SOX9, STAT3

Gene list: PMC6769927 F4
Study: PMC6769927
